U-78517F
Homo sapiens, Probes & Drugs

Targets (17):
- ADORA3 (adenosine A3 receptor): cellular pActivity 5.1
- ADRA1D (adrenoceptor alpha 1D): cellular pActivity 4.72
- ALOX15 (arachidonate 15-lipoxygenase): biochemical pActivity 5.25
- CASP1 (caspase 1): biochemical pActivity 6.78
- DRD2 (dopamine receptor D2): cellular pActivity 5.02
- DRD3 (dopamine receptor D3): cellular pActivity 5.52
- FYN (FYN proto-oncogene, Src family tyrosine kinase): cellular pActivity 5.78
- HRH1 (histamine receptor H1): cellular pActivity 5.3
- HTR2B (5-hydroxytryptamine receptor 2B): cellular pActivity 6.38
- HTR2C (5-hydroxytryptamine receptor 2C): cellular pActivity 5.26
- LCK (LCK proto-oncogene, Src family tyrosine kinase): cellular pActivity 4.77
- MAPK14 (mitogen-activated protein kinase 14): biochemical pActivity 5.25
- MAPK3 (mitogen-activated protein kinase 3): biochemical pActivity 5.3
- MC3R (melanocortin 3 receptor): cellular pActivity 4.79
- MC4R (melanocortin 4 receptor): cellular pActivity 4.24
- OPRM1 (opioid receptor mu 1): cellular pActivity 5.16
- SLC6A3 (solute carrier family 6 member 3): cellular pActivity 4.92
